Transcription factor: NFYC (nuclear transcription factor Y subunit gamma)
Species: Homo sapiens
Database: TransmiR v3, ChIP-seq

Level 1: binding at a predicted promoter (114):
hsa-mir-10392, hsa-mir-10393, hsa-mir-10394, hsa-mir-10395, hsa-mir-10400, hsa-mir-10523, hsa-mir-10525, hsa-mir-107, hsa-mir-1179, hsa-mir-1180, hsa-mir-1183, hsa-mir-12126, hsa-mir-12127, hsa-mir-12130, hsa-mir-12136, hsa-mir-1243, hsa-mir-1255b-2, hsa-mir-1258, hsa-mir-1284, hsa-mir-129-2, hsa-mir-1302-10, hsa-mir-1302-3, hsa-mir-15a, hsa-mir-16-1, hsa-mir-219a-1,
hsa-mir-23b, hsa-mir-24-1, hsa-mir-26a-1, hsa-mir-27b, hsa-mir-3064, hsa-mir-30c-1, hsa-mir-30e, hsa-mir-3134, hsa-mir-3143, hsa-mir-3145, hsa-mir-3150a, hsa-mir-3178, hsa-mir-3183, hsa-mir-3188, hsa-mir-339, hsa-mir-33b, hsa-mir-3605, hsa-mir-3613, hsa-mir-3684, hsa-mir-3688-2, hsa-mir-3913-1, hsa-mir-3913-2, hsa-mir-4322, hsa-mir-4329, hsa-mir-4442,
hsa-mir-4466, hsa-mir-4486, hsa-mir-4514, hsa-mir-4519, hsa-mir-4530, hsa-mir-4531, hsa-mir-4665, hsa-mir-4667, hsa-mir-4687, hsa-mir-4697, hsa-mir-4728, hsa-mir-4746, hsa-mir-4750, hsa-mir-4754, hsa-mir-4784, hsa-mir-4793, hsa-mir-4797, hsa-mir-4999, hsa-mir-5004, hsa-mir-5047, hsa-mir-548aw, hsa-mir-549a, hsa-mir-563, hsa-mir-564, hsa-mir-568,
hsa-mir-5693, hsa-mir-5787, hsa-mir-6077, hsa-mir-6081, hsa-mir-6132, hsa-mir-625, hsa-mir-626, hsa-mir-632, hsa-mir-639, hsa-mir-640, hsa-mir-6529, hsa-mir-659, hsa-mir-670, hsa-mir-671, hsa-mir-6751, hsa-mir-6754, hsa-mir-6773, hsa-mir-6777, hsa-mir-6784, hsa-mir-6788, hsa-mir-6796, hsa-mir-6797, hsa-mir-6810, hsa-mir-6818, hsa-mir-6842,
hsa-mir-6871, hsa-mir-6886, hsa-mir-7-2, hsa-mir-7-3, hsa-mir-7106, hsa-mir-7112, hsa-mir-7161, hsa-mir-7703, hsa-mir-7845, hsa-mir-7974, hsa-mir-8071-1, hsa-mir-8082, hsa-mir-9718, hsa-mir-9898

Level 2: binding at a promoter supported by high-throughput data (271):
hsa-mir-676, hsa-mir-636, hsa-mir-1276, hsa-mir-3916, hsa-mir-30b, hsa-mir-548e, hsa-mir-7704, hsa-mir-425, hsa-mir-4315-1, hsa-mir-4470, hsa-mir-3615, hsa-mir-6855, hsa-mir-647, hsa-mir-620, hsa-mir-3173, hsa-mir-3162, hsa-mir-597, hsa-mir-6768, hsa-mir-5088, hsa-mir-4423, hsa-mir-4312, hsa-mir-593, hsa-mir-3163, hsa-mir-548l, hsa-mir-4444-1,
hsa-mir-1254-1, hsa-mir-1539, hsa-let-7d, hsa-mir-5001, hsa-mir-4720, hsa-mir-1306, hsa-mir-1913, hsa-mir-6816, hsa-mir-128-1, hsa-mir-4459, hsa-mir-185, hsa-mir-4709, hsa-mir-6759, hsa-mir-4657, hsa-mir-4639, hsa-mir-3655, hsa-mir-4449, hsa-mir-1289-1, hsa-mir-580, hsa-mir-2110, hsa-mir-6891, hsa-mir-6801, hsa-mir-4753, hsa-mir-4485, hsa-mir-6767,
hsa-mir-5009, hsa-mir-6834, hsa-mir-1236, hsa-mir-6727, hsa-mir-3651, hsa-mir-1307, hsa-mir-6501, hsa-mir-30d, hsa-mir-6824, hsa-mir-643, hsa-mir-4775, hsa-mir-320b-2, hsa-mir-4258, hsa-mir-101-2, hsa-mir-6762, hsa-mir-4680, hsa-mir-7109, hsa-mir-6766, hsa-mir-130b, hsa-mir-6783, hsa-mir-6735, hsa-mir-548bb, hsa-mir-320e, hsa-mir-4727, hsa-mir-2116,
hsa-mir-6739, hsa-mir-3133, hsa-mir-3618, hsa-mir-1291, hsa-mir-933, hsa-mir-4766, hsa-mir-922, hsa-mir-181b-1, hsa-mir-635, hsa-mir-103a-1, hsa-mir-7113, hsa-mir-210, hsa-mir-22, hsa-mir-4504, hsa-mir-591, hsa-mir-548at, hsa-mir-4745, hsa-mir-588, hsa-mir-6742, hsa-mir-4747, hsa-mir-4458, hsa-mir-589, hsa-mir-4441, hsa-mir-769, hsa-mir-664b,
hsa-mir-6878, hsa-mir-5010, hsa-mir-5688, hsa-mir-6877, hsa-mir-762, hsa-mir-943, hsa-mir-491, hsa-mir-544b, hsa-mir-5582, hsa-mir-600, hsa-mir-6798, hsa-mir-3137, hsa-mir-3198-2, hsa-mir-6859-3, hsa-mir-2467, hsa-mir-345, hsa-mir-2278, hsa-mir-1266, hsa-mir-3939, hsa-mir-181a-1, hsa-mir-6799, hsa-mir-4800, hsa-mir-454, hsa-mir-4308, hsa-mir-301b,
hsa-mir-148b, hsa-mir-548f-3, hsa-mir-548k, hsa-mir-6778, hsa-mir-6831, hsa-mir-6786, hsa-mir-4691, hsa-mir-6821, hsa-mir-5094, hsa-mir-8055, hsa-mir-6850, hsa-mir-6729, hsa-mir-4453, hsa-mir-6737, hsa-mir-191, hsa-mir-940, hsa-mir-6793, hsa-mir-6752, hsa-mir-3158-1, hsa-mir-4695, hsa-mir-93, hsa-mir-6851, hsa-mir-6848, hsa-mir-6838, hsa-mir-183,
hsa-mir-6785, hsa-mir-6879, hsa-mir-8086, hsa-mir-4506, hsa-mir-3140, hsa-mir-1537, hsa-mir-6825, hsa-mir-637, hsa-mir-3153, hsa-let-7f-1, hsa-mir-1178, hsa-mir-2909, hsa-mir-4642, hsa-mir-5187, hsa-mir-3677, hsa-mir-4479, hsa-mir-4315-2, hsa-mir-4796, hsa-mir-609, hsa-mir-378d-2, hsa-mir-6832, hsa-mir-4517, hsa-mir-6791, hsa-mir-7-1, hsa-mir-6862-1,
hsa-mir-6721, hsa-mir-6723, hsa-mir-3654, hsa-mir-301a, hsa-mir-761, hsa-mir-548d-1, hsa-mir-6806, hsa-mir-942, hsa-mir-6133, hsa-mir-6854, hsa-mir-613, hsa-mir-3926-1, hsa-mir-32, hsa-mir-3940, hsa-mir-581, hsa-mir-4440, hsa-mir-6833, hsa-mir-3652, hsa-mir-638, hsa-mir-4690, hsa-mir-629, hsa-mir-4512, hsa-mir-4777, hsa-mir-1914, hsa-mir-6764,
hsa-mir-6512, hsa-mir-6839, hsa-mir-6750, hsa-mir-103a-2, hsa-mir-6819, hsa-mir-4782, hsa-mir-5690, hsa-mir-7976, hsa-mir-96, hsa-mir-106b, hsa-mir-5697, hsa-mir-1285-1, hsa-mir-2355, hsa-mir-6890, hsa-mir-4748, hsa-mir-1244-1, hsa-mir-4721, hsa-mir-1322, hsa-mir-3193, hsa-mir-6747, hsa-mir-3164, hsa-mir-6812, hsa-mir-4729, hsa-mir-33a, hsa-mir-623,
hsa-mir-8064, hsa-mir-25, hsa-mir-6079, hsa-mir-5706, hsa-mir-616, hsa-mir-6883, hsa-mir-648, hsa-mir-148a, hsa-mir-1908, hsa-mir-6761, hsa-mir-6873, hsa-mir-3192, hsa-mir-3165, hsa-mir-4774, hsa-mir-4525, hsa-mir-3917, hsa-mir-4648, hsa-mir-6749, hsa-mir-6515, hsa-mir-182, hsa-mir-3679, hsa-mir-1292, hsa-mir-5687, hsa-mir-3146, hsa-mir-1255a,
hsa-mir-3181, hsa-mir-3144, hsa-mir-6889, hsa-mir-3909, hsa-mir-550a-1, hsa-mir-3659, hsa-mir-658, hsa-mir-8066, hsa-mir-6741, hsa-let-7a-1, hsa-mir-6840, hsa-mir-1290, hsa-mir-4659a, hsa-mir-6728, hsa-mir-6884, hsa-mir-1273d, hsa-mir-3122, hsa-mir-4511, hsa-mir-7706, hsa-mir-4676, hsa-mir-4779
